GO term: double-stranded DNA binding
Species: Danio rerio
Database: Gene Ontology annotations
Description: Binding to double-stranded DNA.
Identifier: GO:0003690
Synonyms: dsDNA binding
Parent terms: is a DNA binding
Child terms with annotated genes: double-stranded telomeric DNA binding (5); double-stranded methylated DNA binding (1); mismatched DNA binding (8); hemi-methylated DNA-binding (2); DNA-DNA tethering activity (3); sequence-specific double-stranded DNA binding (767)
Aspect: molecular function
Further genes annotated only to more specific terms: 769
Evidence codes: IBA biological aspect of ancestor; IDA direct assay; IEA electronic annotation; ISS sequence or structural similarity

Genes annotated directly (9):
- msh5 (mutS homolog 5): contributes to, IBA
- npas2 (neuronal PAS domain protein 2): contributes to, IDA PMID:12354100
- pcid2 (PCI domain containing 2): enables, IEA; IBA
- sp1 (sp1 transcription factor): enables, IDA PMID:21040790
- sp8b (sp8 transcription factor b): enables, IDA PMID:15464585
- sprtn (SprT-like N-terminal domain): enables, ISS
- wdr48b (WD repeat domain 48b): enables, ISS
- xrcc5 (X-ray repair complementing 5): contributes to, IBA
- xrcc6 (X-ray repair cross complementing 6): contributes to, IBA

Genes annotated directly: enables, IBA (10):
camta1a cgasa h1l1 si:ch73-368j24.11 si:ch73-368j24.12 si:dkey-23a13.17 sycp1 tdp1 whr1 zgc:110216

Genes annotated directly: enables, IEA (20):
si:dkeyp-2e4.7, mnd1, si:dkeyp-2e4.5, si:cabz01021433.2, fosaa, fosb, tardbpa, fosl1a, si:cabz01032474.1, fosl2l, zbtb48, jdp2a, jdp2b, si:dkeyp-2e4.8, rad51, si:ch211-153j24.3, wu:fc30c06, si:ch73-144d13.5, si:dkeyp-2e4.3, sub1b
